Relations of Homo sapiens CAST in MSigDB transcription factor motif sets, through Pathway Commons

CAST has its expression controlled by CUX1; DDIT3; ELK1; ETS1; ETS2; ETV7; FOXD3; FOXJ1; FOXJ2; GABPA; GABPB2; GATA1; GCM1; HNF1A; KAT2B; LMO2; MEF2A; MEIS1; ONECUT1; PAX4; POU1F1; REPIN1; TCF3; TEF; YY1.
CAST has its expression controlled by ZEB1; ZNF384.